GO term: cholesterol catabolic process
Species: Xenopus tropicalis
Database: Gene Ontology annotations
Description: The chemical reactions and pathways resulting in the breakdown of cholesterol, cholest-5-en-3 beta-ol, the principal sterol of vertebrates and the precursor of many steroids, including bile acids and steroid hormones.
Identifier: GO:0006707
Synonyms: cholesterol breakdown; cholesterol catabolism; cholesterol degradation
Parent terms: is a cholesterol metabolic process; is a sterol catabolic process; is a alcohol catabolic process
Aspect: biological process
Evidence codes: IBA biological aspect of ancestor; IEA electronic annotation

Genes annotated directly (7):
- cyp46a1 (cytochrome P450 family 46 subfamily A member 1, gene 1): acts upstream of or within, IEA | involved in, IBA
- cyp46a1.2 (cytochrome P450 family 46 subfamily A member 1, gene 2): acts upstream of or within, IEA | involved in, IBA
- cyp46a1.3 (cytochrome P450 family 46 subfamily A member 1, gene 3): acts upstream of or within, IEA | involved in, IBA
- cyp46a1.4 (cytochrome P450 family 46 subfamily A member 1 gene 4): acts upstream of or within, IEA
- cyp46a1.6 (cytochrome P450 family 46 subfamily A member 1 gene 6): acts upstream of or within, IEA
- cyp7a1 (cytochrome P450 family 7 subfamily A member 1): acts upstream of or within, IEA
- LOC100498621: involved in, IBA
